Shortened PR interval
Homo sapiens, Human Phenotype Ontology gene annotations

Reduced time for the PR interval (beginning of the P wave to the beginning of the QRS complex). In adults, normal values are 120 to 200 ms long.

Identifier: HP:0005165
Synonyms: Electrocardiographic short PR interval; Short P-R interval; Shortened PR interval on EKG
Parent terms: is a Abnormal PR interval

Genes with this phenotype in their diseases (10):
- ALPK3 (alpha kinase 3): cardiomyopathy, familial hypertrophic 27 (OMIM:618052, 1/12)
- CACNA1S (calcium voltage-gated channel subunit alpha1 S): Thyrotoxic periodic paralysis (ORPHA:79102, occasional)
- DOHH (deoxyhypusine hydroxylase): neurodevelopmental disorder with microcephaly, cerebral atrophy, and visual impairment (OMIM:620066, 1/5)
- GAA (alpha glucosidase): Glycogen storage disease due to acid maltase deficiency, infantile onset (ORPHA:308552, frequent); glycogen storage disease II (OMIM:232300)
- GABRA3 (gamma-aminobutyric acid type A receptor subunit alpha3): Thyrotoxic periodic paralysis (ORPHA:79102, occasional)
- KCNJ18 (potassium inwardly rectifying channel subfamily J member 18): Thyrotoxic periodic paralysis (ORPHA:79102, occasional)
- MT-CYB (mitochondrially encoded cytochrome b): Histiocytoid cardiomyopathy (ORPHA:137675, very rare)
- MTFMT (mitochondrial methionyl-tRNA formyltransferase): combined oxidative phosphorylation defect type 15 (OMIM:614947, 2/3)
- PRKAG2 (protein kinase AMP-activated non-catalytic subunit gamma 2): lethal congenital glycogen storage disease of heart (OMIM:261740, 2/5); hypertrophic cardiomyopathy 6 (OMIM:600858, 1/1); Wolff-Parkinson-White syndrome (OMIM:194200)
- TRPM4 (transient receptor potential cation channel subfamily M member 4): progressive familial heart block type IB (OMIM:604559)
